Organism: Homo sapiens
Source: Enrichr library Rare Diseases AutoRIF Gene Lists
Set type: genes associated with a disease
Resource: https://amp.pharm.mssm.edu/geneshot/

Genes (134):
GNAS, GAA, MAL, CDC73, CLDN16, KY, FGF2, EGFR, CYP1A1, PGR, CEACAM5, CCND1, TAT, SLC34A1, PKD2, BRCA2, PHEX, AFP, CACYBP, CTNNB1, NPS, PTH, CASR, TSHR, PGP,
SMS, RAN, IGF1, KCNJ5, GALE, SRI, PYGM, MARCO, WT1, GNA11, MKI67, BCR, SAMD9, ECD, PIN1, KIT, SDHAF2, HPRT1, RANGRF, NODAL, ERBB2, RET, VIP, CYP3A4, FGF3,
ZFY, LMNA, VDR, CHGA, MSC, DBP, BRCA1, PRL, HP, CYP3A5, MYC, CDKN2B, BAD, GCM2, GLA, JUND, TRPV5, CDKN1B, NF1, GDA, VIT, ANKH, CYP24A1, POT1, CDKN1C,
IGFBP3, CGA, FAS, ACE, ZFX, HIC1, ALPL, LRP5, HCCS, FSHR, PTS, CDKN2C, RB1, MTOR, LUM, MEN1, PRUNE2, STRAP, CBLIF, RUNX2, SLC12A1, CLCN7, CA2, APC, CDKN2A,
AP2S1, CDKN1A, GALNT3, LGALS3, CFP, RO60, PTER, PRKAR1A, EXT1, GHRH, AIP, UCHL5, FHIT, B3GALT2, ITCH, VHL, SMAD3, MIP, CYP2E1, TP53, EZH2, PTHLH, EXOC8, FGF23, OSCAR,
MPG, FGF1, FGF7, PRKAG2, GLRX2, MAK, TRPM6, CDKN2D, LIPA

Gene set: Hyperparathyroidism familial primary
